Cell type: Epithelial cell, Stomach, Gastric cancer
Species: Homo sapiens
Database: CellMarker 2.0
Cell Ontology: CL:0000066
Papers: Nuclear MYH9-induced CTNNB1 transcription, targeted by staurosporin, promotes gastric cancer cell anoikis resistance and metastasis. Theranostics 2020 (PMID 32685004)
Tissue: Stomach
Condition: Gastric cancer

Marker genes (4):
- EPCAM (epithelial cell adhesion molecule): experiment (PMID 32685004)
- CLDN7 (claudin 7): experiment (PMID 32685004)
- CDH1 (cadherin 1): experiment (PMID 32685004)
- VIL1 (villin 1): experiment (PMID 32685004)
